# PMC7069723-elife-54224-supp2.xlsx-Sorted P 0 05 FC 1 5 SYNGO-DOWN

Organism: Homo sapiens
Source: Enrichr library Rummagene signatures
Set type: gene sets mined from supplementary tables of open-access papers
Resource: https://rummagene.com/

Labelled down (26):
CACNG2 PIGB NTRK3 LRRTM3 GRIN2B MEGF10 DLGAP2 DENND2B PRICKLE2 SHANK2 SHANK1 ANKS1B CNKSR2 ARAP2 GIT1 SACS GRIN2A DLG2 FAM81A SYNGAP1 NETO1 ABL2 CDKL5 ADAMTS2 DLGAP4
SIRPA

Study: PMC7069723
